Organism: Homo sapiens
Source: miEAA, miRTarBase mature

microRNAs (70):
- hsa-miR-101-5p
- hsa-miR-1250-3p
- hsa-miR-125b-5p
- hsa-miR-1285-3p
- hsa-miR-1301-3p
- hsa-miR-130a-3p
- hsa-miR-130b-3p
- hsa-miR-153-5p
- hsa-miR-192-5p
- hsa-miR-2115-3p
- hsa-miR-215-5p
- hsa-miR-301a-3p
- hsa-miR-301b-3p
- hsa-miR-3074-3p
- hsa-miR-3187-5p
- hsa-miR-335-5p
- hsa-miR-3666
- hsa-miR-382-3p
- hsa-miR-3944-5p
- hsa-miR-3945
- hsa-miR-3973
- hsa-miR-4253
- hsa-miR-4295
- hsa-miR-4473
- hsa-miR-452-5p
- hsa-miR-454-3p
- hsa-miR-4660
- hsa-miR-4671-3p
- hsa-miR-4676-3p
- hsa-miR-5047
- hsa-miR-5189-5p
- hsa-miR-520g-3p
- hsa-miR-520h
- hsa-miR-548a-5p
- hsa-miR-548ab
- hsa-miR-548ad-5p
- hsa-miR-548ae-5p
- hsa-miR-548ak
- hsa-miR-548am-5p
- hsa-miR-548ap-5p
- hsa-miR-548aq-5p
- hsa-miR-548ar-5p
- hsa-miR-548as-5p
- hsa-miR-548at-5p
- hsa-miR-548au-5p
- hsa-miR-548av-5p
- hsa-miR-548ay-5p
- hsa-miR-548b-5p
- hsa-miR-548bb-5p
- hsa-miR-548c-5p
- hsa-miR-548d-5p
- hsa-miR-548h-5p
- hsa-miR-548i
- hsa-miR-548j-5p
- hsa-miR-548k
- hsa-miR-548l
- hsa-miR-548o-5p
- hsa-miR-548w
- hsa-miR-548y
- hsa-miR-559
- hsa-miR-578
- hsa-miR-6083
- hsa-miR-612
- hsa-miR-676-5p
- hsa-miR-6860
- hsa-miR-6862-5p
- hsa-miR-744-5p
- hsa-miR-8054
- hsa-miR-892c-3p
- hsa-miR-944

microRNA set: LIPA
